Transcription factor: TRPS1 (transcriptional repressor GATA binding 1)
Species: Homo sapiens
Database: ChEA3 tissue library, brain
Content: genes co-expressed with the factor in samples of this tissue

Co-expressed genes (300):
LRRC7, ANKRD36BP2, TTN, FAM241A, GRIN2B, KYNU, NEDD4, VPS13C, DGKI, RPAP2, CSMD3, BLOC1S6, CFLAR, FRK, CSMD1, TIGD1, ATP9B, MACF1, B4GALNT2, C4orf50, XAF1, GRM7, AL023806.1, ADGRB3, TNIK,
SULT1B1, ADAM32, SYNE1, KPNA5, MIPOL1, GXYLT1P3, CTD-2146O16.1, RYR2, WDPCP, SFT2D2, FAT3, TMEM45A, TBC1D8B, PEG3, SZT2, AP000769.1, CCDC125, EPHA6, DST, ARAP2, SMG1P1, NBEA, NAV3, FUT9, MAGI2,
DMD, CACNA1E, NTRK3, CYB5R4, SMG1, USP17L11, LRP1B, TMEM212, APC, FSIP2, ACOT11, NOPCHAP1, ERVW-1, UNC80, GRIA2, FAM228B, SMG1P3, KCNE4, ASTN2, ODF2L, SMARCA2, CCDC144A, DNAH6, PCLO, HTN1,
RP11-556G22.1, TAOK1, KIAA1328, HYDIN2, VPS13B, ZSCAN30, RP11-146D12.6, RP11-327I22.3, CHD9, RYR3, FLRT2, CFAP69, INTU, HERC1, BIRC6, WDFY3, FBXO15, UBE3A, RGPD8, SBF1P1, MYORG, AL596220.1, SHISA9, ZNF471, CCDC144BP,
BLTP1, PIK3C3, DNAJC10, PCM1, SHPRH, CPLANE1, MDN1, ATXN3, TMEM132B, KCNA4, LMO7, RGPD6, RALGAPA1, ERBB4, IMPDH1P11, NFAT5, KMT2C, ABCC9, SATB2, ZNF638, SLC8A1, IQCJ, FCRL5, CSRNP3, RP1-130L23.1,
CLN5, BTBD8, KLRD1, USP17L2, PCDH9, SNX18P3, ANKRD36, ZDBF2, DGKB, MCF2L2, CFAP54, CAPS2, GABRA4, PDE4DIP, ZNF483, ARHGAP21, USP17L24, USP17L25, USP17L26, RP11-216M21.1, SMLR1, SACS, MYCBP2, ZNF460, GADL1,
PKNOX2, ASB3, SOD2, MAP2, SORBS1, TANC2, SLC22A24, CCDC88A, MORC4, RP11-1J11.1, NETO1, MYO9A, LYST, BDP1, RC3H2, ROBO2, RP11-266K4.1, CTB-127M13.1, ANKRD36C, DGKH, ABCA9, ITPR2, SNTG1, DNAH7, CCSER1,
REL, ABCA6, ARPP21, ARHGAP5, ERC2, RP11-536C10.3, PUS7L, ZNF736, MCTP1, JMJD1C, RPL39P29, RP11-10G15.4, CYSLTR1, FTO, APOL4, GUCY1A2, ATP10B, DPY19L2P1, SNX18P8, AC026369.1, RP11-47I22.4, GOLGB1, AKR1B15, ATP13A4, ADAMTSL3,
ANKRD30BL, KALRN, MDGA2, RP11-118G23.4, ZBBX, MYLK3, CPEB4, SHC4, SERTAD4BP, SNX18P4, ATXN1, COL24A1, CACNA2D1, ARHGEF12, PPP1R12A, TMEM182, PHC3, ZNF831, ANK2, CCNL2P1, ALMS1, LST1, SLC22A8, LOXHD1, REV3L,
VPS13D, EPB41L2, CH17-472G23.4, NEK10, MAN1A2, SLK, AKAP5, PPP1R9A, WTIP, ARHGAP15, WDR17, NF1, SLC9A7, DLG2, FRYL, DOCK4, TNRC18P1, FAM171B, USP34, HOMER1, RIMBP3, ZNF91, HTR4, SIPA1L1, ZC3H11D,
MBD5, PPFIA2, YLPM1, CSPG4P12, RP13-36G14.3, RAPGEF2, CACNB4, PEAK1, CCDC30, SLC38A6, TBC1D8, CEP350, PCNX1, GABRA2, RNF180, CDKL5, ZEB2, EXOC6B, AC008072.1, CNTNAP3B, TCAF2, DMXL1, ATP2B1, MAB21L3, CCDC144CP,
DPY19L2P2, OSBPL8, CDC42BPA, CACNA1C, UBR3, LRRTM2, PCNT, DLGAP2, GRIK2, TRAPPC3L, ATM, TRPC5, PDE4D, OPHN1, RABGAP1L, JAK2, SNX13, RP11-667F9.1, VCPIP1, RELCH, MGA, RP11-749H20.3, FER, DNM1P51, ARHGAP20
